Organism: Homo sapiens
Source: MSigDB 2026.2.Hs, BioCarta pathways

Members (13):
- ACE (angiotensin I converting enzyme)
- ACE2 (angiotensin converting enzyme 2)
- AGT (angiotensinogen)
- AGTR1 (angiotensin II receptor type 1)
- AGTR2 (angiotensin II receptor type 2)
- CMA1 (chymase 1)
- COL4A1 (collagen type IV alpha 1 chain)
- COL4A2 (collagen type IV alpha 2 chain)
- COL4A3 (collagen type IV alpha 3 chain)
- COL4A4 (collagen type IV alpha 4 chain)
- COL4A5 (collagen type IV alpha 5 chain)
- COL4A6 (collagen type IV alpha 6 chain)
- REN (renin)

Gene set: BIOCARTA_ACE2_PATHWAY
Angiotensin-converting enzyme 2 regulates heart function. Cardiovascular diseases are predicted to be the most common cause of death worldwide by 2020. The major regulator of blood pressure homeostasis is the renin-angiotensis system. Angiotensinogen is digested by renin to produce angiotensin I (AGT I). AGT I is an inactive 10 amino-acid peptide that is further degraded to produce angiotensin II by the agiotensin-converting enzyme (ACE). Angiotensis II is the master regulator of blood pressure increase acting on the heart, kidneys and blood vessels. Angiotensin II causes direct constriction of the resistance vessels and stimulation of the adrenal cortex to increase blood volume and sodium absorption. In 2000, Tipnis et al., discovered ACE 2 a second carboxypeptidase that digests angiotensin. ACE is a di-peptidase, cleaving off 2 peptides from the c-terminal end of angiotensin. ACE 2 only cleaves 1 amino acid to produce angiotensin 1-9 (AGT 1-9) which has no identified function at this time. AGT 1-9 is not converted to angiotensin II but further degraded by ACE to AGT 1-7, a vasodilator. It would appear that ACE 2 inhibits the formation of angiotensin and reduces blood pressure increases. Crackower et al determined that ace2 -/- mice suffered significant heart defects at 6 months. Further deletion of ACE resulted in restored cardiac functions.
